positive regulation of neutrophil degranulation
Macaca mulatta, Gene Ontology annotations

Any process that activates or increases the frequency, rate or extent of neutrophil degranulation.

Identifier: GO:0043315
Synonyms: positive regulation of neutrophil granule exocytosis; up regulation of neutrophil degranulation; up-regulation of neutrophil degranulation; upregulation of neutrophil degranulation
Parent terms: is a positive regulation of myeloid leukocyte mediated immunity; is a positive regulation of leukocyte degranulation; is a regulation of neutrophil degranulation; is a positive regulation of immune response
Regulates: positively regulates neutrophil degranulation
Aspect: biological process
Evidence codes: IBA biological aspect of ancestor; IEA electronic annotation

Genes annotated directly (3):
- ITGAM (integrin subunit alpha M): involved in, IEA
- ITGB2 (integrin subunit beta 2): involved in, IEA
- CD177 (CD177 molecule): involved in, IBA
